Gene set: r5 part of the trigeminal column
Species: Mus musculus (genes given as human orthologs)
Database: Harmonizome dataset Allen Brain Atlas Adult Mouse Brain Tissue Gene Expression Profiles
Set type: tissue
Association: gene-tissue associations by differential expression of gene across tissues
Measurement: gene expression by in situ hybridization

High expression (264):
CFAP53, ACAD11, HDX, SYT3, BEST2, BPIFC, CEP290, TYW2, AOC2, KCNQ4, PIGH, DIS3, SIGLEC1, CFAP96, TEKT5, JMY, CHAT, TAF6L, LMNTD2, RRP36, BRICD5, PIGO, POC5, PRCP, SKP1,
CENPU, RUVBL2, CST9L, NUP54, NSD1, PAX8, C19orf25, FLYWCH1, TLR7, WDR72, FBLN7, GPR18, GMPR, GALK2, TNK2, TGFBRAP1, ADAM23, TTI2, GLRX, LRP3, CD109, FERMT3, TRADD, NDUFS6, BLVRA,
SYNCRIP, SEC14L4, PI4K2A, PLCD4, MISP, TPRA1, OSBPL6, DHX38, GLIS2, MRPS12, SFTPC, TREX2, SAXO6, THEM6, NAALAD2, PHOX2B, ADAMTSL3, PSTK, CTSB, RNF208, ANKH, GEN1, SLC9A7, CCDC85B, FCHSD2,
EP400, TTLL1, DDX51, ASCL2, SVIP, TMEM102, AP1M1, ZZZ3, C6orf47, HMGXB4, HSCB, RNF157, THBS2, PCDHGB5, ECI2, BFAR, ABCB9, LYSMD2, ZMYM1, SURF2, TOMM34, CGRRF1, NHERF2, COL14A1, N4BP2,
HSPB2, COX11, DDX52, LYSMD1, HAPLN1, TMEM25, CMPK2, MRPL20, LRRC61, P2RY2, KRT13, ACO2, ACTB, S1PR2, ASPNAT, NAP1L2, ZGRF1, NECTIN4, LSM3, DNAJC18, MYDGF, XPO4, RNASEH2A, GP6, ASXL2,
QTRT2, ERAL1, PTCD2, OTOP2, ARB2A, CCDC68, LMTK1, SPRTN, LOC101928761, GPR107, PCSK7, WDR7, FRAT2, UBE2V1, PPL, SDF2, ZBTB25, MUCL3, EIF2AK1, RPL4, ZC3HC1, POLD3, FARSA, RNF216, HAPLN4,
MRS2, LRIG2, UFM1, TBCB, GLUD1, FAIM2, FTSJ1, MRTO4, TANGO2, PARVA, ACSL6, HAPSTR1, CREB3L2, ZNF502, TMEM86B, CHD6, SCAMP1, SCRT1, TMEM216, TMEM71, EFCAB6, OR13G1, SENP5, SMAD6, EPC2,
C1orf159, GDPGP1, LSG1, KLF8, FASTKD1, SPICE1, ASAH2, BABAM1, PRMT9, CRYGB, PLD1, MRPL47, NIT1, BCKDHB, TATDN1, TTC33, PHLDA2, PIGZ, ECSCR, RABGEF1, JAKMIP2, NOD1, HNRNPH2, NFS1, SCGB3A1,
EYA4, NFASC, ULK1, TCAIM, KAZALD1, MUC5B, PPA1, SLC7A7, PGS1, KHK, MAP3K13, GSC, VSNL1, POM121L2, PAQR9, PHF6, MIEN1, ZNF212, NEK4, PHOSPHO1, NDUFA9, EML4, SEPTIN14, RNASE11, PDE6D,
COPS9, MRGPRF, B3GALT5, ANKRD13C, FLNC, PFN3, SPDYA, FAF1, KCNA1, NDUFB3, NACC2, HCCS, C2orf76, UBE2R2, MS4A5, XAF1, TSC22D2, HIKESHI, SCN1A, GPAA1, ZNF654, APOBR, COQ10A, MTA3, APLP1,
SKA2, GMNN, IHH, SALL4, MPLKIP, RRN3, BCL7B, PFN2, SLC27A2, PLP1, ESYT1, MTAP, SEC31A, EIF3A

Low expression (237):
FANCB, TMEM179B, PRRC1, AQR, TMEM95, MAJIN, PCDHGA6, FFAR3, SLC66A2, STOML3, STEAP3, OSGEP, GTF2A1, RGL3, EPOR, TMEM200A, CIMIP6, LCN6, ADAMTS8, TNFSF8, TDP1, SLCO1A2, CASP2, SELENOV, GZMA,
CYYR1, ANKRD44, PGAP1, KLRB1, FANCL, C8orf76, FBXW4, GLDC, OR56A4, COMMD2, NPAS2, SMAD2, NOS3, AGMO, PLPP2, ZNF14, TPD52, CATSPERG, ITGA1, NAGS, TMEM168, GDA, ANKRD1, VAX1, SLC44A5,
GABRD, PRR14, C6orf141, CCDC71L, MAP3K10, SMC1B, CCN1, OPN3, PRKCA, LYG2, CDC42EP4, UTP4, NOD2, SAP30BP, FERRY3, CBY1, HOXB1, SUCLG2, B3GALT4, CXorf66, GARIN5B, SLC25A38, POU5F1, GPR161, FOS,
TOM1, UGT2A2, PCCA, SLC2A13, CYP7B1, PIERCE2, PDZD11, GPR142, RGMA, NFYA, FAM181B, NFKBIL1, SLC14A2, TREM1, SCN7A, HSPA12B, MZT1, PCDHGA7, BEX4, DUSP2, ZDHHC11, TWIST2, SYT9, TNFSF4, RGS8,
HES1, ZNF865, ADAM10, CFAP95, SH3YL1, HYAL4, GRM1, WDPCP, FOXF2, ACKR2, NT5C2, ZNF286A, WFDC1, NLRP6, LCN10, LAMP3, ANG, C2orf81, TBX6, ADCY6, DRD1, CDH11, C1QTNF2, SLC10A5, MCFD2,
FCER1G, JAM2, PPRC1, RHBG, SLX4IP, KLHDC8B, GPA33, PLA2G4F, SLC1A3, GATA3, OPN1LW, C12orf57, CCDC17, DLGAP3, PHF13, CGA, IGSF8, GLCE, CPNE5, PPEF1, PHYH, SPATA25, FBXL16, GRIN2D, THEMIS,
CES4A, SYT8, PPIE, CCDC175, AKT2, SLC9A2, IYD, RAD51D, BPIFA3, CCND1, HSPA2, OR11H6, TMEM164, C10orf53, STK32B, BPIFB2, LAX1, C4orf36, TMEM236, ID2, DNAL4, RNF2, CYP4F12, TMEM38A, MEIG1,
IGSF1, PTK2B, CNTNAP3, SH3PXD2A, RHBDL1, POPDC1, STX11, SYNPO, KRT40, ZDHHC23, SHC2, PCK2, MFSD11, ADGRF1, TMEM256, FBXO17, KPRP, GLRX2, LURAP1, PHF2, SFXN3, ALOX12, H2BW2, DXO, SRSF2,
MDM4, NELL2, GPR20, SLIT3, WDR64, POLR1G, MPZL3, IRX1, UNC5D, SPINT1, FEM1B, SLC46A2, SERGEF, MEF2C, AUTS2, MTA1, LRRC15, ERN1, NADK, GSX1, GRIK5, CLEC4G, RIPK3, SLC8B1, MYOCD,
KCTD21, DEFB116, MLIP, RPP25, PPIL6, PPIC, PRG2, SNAI1, ECHDC2, MBD6, RNF10, RUNX2
